Organism: Saccharomyces cerevisiae S288C
Source: Alliance of Genome Resources disease annotations
Evidence codes: IEA electronic annotation

Associated genes (2):
- VMR1 (putative ATP-binding cassette multidrug transporter VMR1): implicated via orthology, IEA based on ABCC9 (Hsa)
- YBT1 (bile acid-transporting ATPase YBT1): implicated via orthology, IEA based on ABCC9 (Hsa)

Disease: intellectual disability and myopathy syndrome
A syndrome characterized by global developmental delay with mildly impaired intellectual development, hypotonia, muscle weakness and fatigue, and abnormalities in brain white matter that has material basis in homozygous or compound heterozygous mutation in the ABCC9 gene on chromosome 12p12.
Identifier: DOID:0070600
Synonyms: ABCC9-related intellectual disability and myopathy; AIMS; IDMYS
Parent terms: is a intellectual disability; is a syndrome; is a Leukoencephalopathies; is a Muscle Hypotonia
